Cancer stem cell, Colon, Colorectal Cancer
Homo sapiens, CellMarker 2.0

Papers: Phenotypic characterization of human colorectal cancer stem cells. Proceedings of the National Academy of Sciences of the United States of America 2007 (PMID 17548814) | CD66c is a novel marker for colorectal cancer stem cell isolation, and its silencing halts tumor growth in vivo. Cancer 2012 (PMID 23027178) | Introduction to Cancer Stem Cells: Past, Present, and Future. Methods in molecular biology (Clifton, N.J.) 2017 (PMID 28986882)
Tissue: Colon
Condition: Colorectal Cancer

Marker genes (5):
- ALCAM (activated leukocyte cell adhesion molecule): reported as CD166; experiment (PMID 17548814, 28986882)
- CD24 (CD24 molecule): experiment (PMID 28986882)
- CD44 (CD44 molecule (IN blood group)): experiment (PMID 28986882)
- CEACAM6 (CEA cell adhesion molecule 6): reported as CD66c; experiment (PMID 23027178)
- PROM1 (prominin 1): reported as CD133; experiment (PMID 28986882)
